microRNA set: CCL25
Species: Homo sapiens
Database: miEAA, miRTarBase mature

microRNAs (1):
hsa-miR-335-5p
